Organism: Rattus norvegicus
Source: Gene Ontology annotations
Aspect: cellular component
Evidence codes: IDA direct assay

Genes annotated directly (2):
- Gnal (G protein subunit alpha L): part of, IDA PMID:7861185
- Adcy3 (adenylate cyclase 3): part of, IDA PMID:7861185

GO term: ciliary necklace
A protein complex located on the cilium membrane in the ciliary transition zone; it is connected to the cilium axoneme via Y-shaped links.
Identifier: GO:0097538
Synonyms: cilial necklace; cilium necklace
Parent terms: is a plasma membrane protein complex; part of ciliary transition zone; part of ciliary membrane
